microglial cell activation
Canis lupus familiaris, Gene Ontology annotations

The change in morphology and behavior of a microglial cell resulting from exposure to a cytokine, chemokine, cellular ligand, or soluble factor.

Identifier: GO:0001774
Parent terms: is a leukocyte activation involved in inflammatory response; is a macrophage activation; is a glial cell activation
Child terms with annotated genes: microglial cell activation involved in immune response (2)
Aspect: biological process
Evidence codes: IEA electronic annotation

Genes annotated directly: involved in, IEA (6):
CLU IFNG TNF JAK2 C1QA C5AR1

Further genes annotated to more specific terms (2):
TYROBP, CX3CR1
